GO0032580 golgi cisterna membrane
Homo sapiens, miEAA, miRWalk GO mature

microRNAs (73):
- hsa-miR-18a-5p
- hsa-miR-128-3p
- hsa-miR-760
- hsa-miR-330-3p
- hsa-miR-29b-3p
- hsa-miR-148a-3p
- hsa-miR-425-5p
- hsa-miR-1301-3p
- hsa-miR-1-3p
- hsa-miR-503-5p
- hsa-miR-34a-5p
- hsa-miR-215-5p
- hsa-miR-484
- hsa-miR-199a-3p
- hsa-miR-1180-3p
- hsa-miR-145-5p
- hsa-miR-10b-5p
- hsa-miR-149-5p
- hsa-miR-98-5p
- hsa-miR-122-5p
- hsa-miR-92a-3p
- hsa-miR-186-5p
- hsa-miR-423-5p
- hsa-miR-7-5p
- hsa-miR-423-3p
- hsa-miR-21-5p
- hsa-miR-671-5p
- hsa-miR-125b-5p
- hsa-miR-340-5p
- hsa-miR-615-3p
- hsa-miR-15a-5p
- hsa-miR-335-5p
- hsa-miR-222-3p
- hsa-miR-148b-3p
- hsa-miR-766-3p
- hsa-miR-320b
- hsa-miR-26b-5p
- hsa-miR-221-3p
- hsa-miR-20a-5p
- hsa-miR-9-5p
- hsa-miR-99b-3p
- hsa-miR-129-5p
- hsa-miR-744-5p
- hsa-miR-193a-3p
- hsa-miR-155-5p
- hsa-miR-375-3p
- hsa-miR-192-5p
- hsa-miR-1226-3p
- hsa-miR-196a-5p
- hsa-miR-193b-3p
- hsa-miR-10a-5p
- hsa-miR-671-3p
- hsa-miR-30a-5p
- hsa-miR-378a-3p
- hsa-miR-331-3p
- hsa-let-7c-5p
- hsa-let-7b-5p
- hsa-miR-339-5p
- hsa-miR-204-5p
- hsa-miR-324-3p
- hsa-miR-16-5p
- hsa-miR-99a-5p
- hsa-miR-132-3p
- hsa-let-7a-5p
- hsa-miR-3648
- hsa-miR-96-5p
- hsa-miR-124-3p
- hsa-miR-15b-5p
- hsa-miR-32-5p
- hsa-miR-320a-3p
- hsa-miR-101-3p
- hsa-miR-126-5p
- hsa-miR-18a-3p
